Gene list: GOCC_OXOGLUTARATE_DEHYDROGENASE_COMPLEX
Species: Mus musculus
Database: MSigDB 2026.2.Mm, GO cellular component
Description: oxoglutarate dehydrogenase complex
Exact source: GO:0045252

Members (7):
- Mrps36
- Abhd11 (abhydrolase domain containing 11)
- Dld (dihydrolipoamide dehydrogenase)
- Bckdk (branched chain ketoacid dehydrogenase kinase)
- Kat2a (K(lysine) acetyltransferase 2A)
- Ogdh (oxoglutarate (alpha-ketoglutarate) dehydrogenase (lipoamide))
- Dlst (dihydrolipoamide S-succinyltransferase)
